HP_MYDRIASIS
Homo sapiens, MSigDB 2026.2.Hs, Human Phenotype Ontology

Mydriasis. Abnormal dilatation of the iris. [HPO_CONTRIBUTOR:DDD_ncarter]

Exact source: HP:0011499

Members (15):
LOXL1 MYH11 ATP1A2 TMEM53 PEX10 MYL9 MT-TL2 SCN2A SLC2A1 SLC1A3 RHOBTB2 CACNA1A ACTA2 OSTM1 ATP1A3
